Organism: Homo sapiens
Source: Harmonizome dataset DISEASES Text-mining Gene-Disease Association Evidence Scores 2025
Set type: disease
Association: gene-disease associations from automated text-mining of biomedical literature
Measurement: association by text-mining

Genes (135):
- HAMP (hepcidin antimicrobial peptide)
- HFE (homeostatic iron regulator)
- TFR2 (transferrin receptor 2)
- GPT (glutamic--pyruvic transaminase)
- HJV (hemojuvelin BMP co-receptor)
- HP (haptoglobin)
- EPO (erythropoietin)
- ALB (albumin)
- PRTN3 (proteinase 3)
- TFRC (transferrin receptor)
- SLC40A1 (solute carrier family 40 member 1)
- SLC11A2 (solute carrier family 11 member 2)
- CRP (C-reactive protein)
- ABCA3 (ATP binding cassette subfamily A member 3)
- MPO (myeloperoxidase)
- COPA (coat protein complex I subunit alpha)
- HBE1 (hemoglobin subunit epsilon 1)
- MB (myoglobin)
- F2 (coagulation factor II, thrombin)
- SLC34A2 (solute carrier family 34 member 2)
- SLC25A38 (solute carrier family 25 member 38)
- IL6 (interleukin 6)
- INS (insulin)
- IREB2 (iron responsive element binding protein 2)
- CD68 (CD68 molecule)
- TNF (tumor necrosis factor)
- IL1B (interleukin 1 beta)
- SFTPB (surfactant protein B)
- CD34 (CD34 molecule)
- APOE (apolipoprotein E)
- ERFE (erythroferrone)
- PTH (parathyroid hormone)
- CYBRD1 (cytochrome b reductase 1)
- CP (ceruloplasmin)
- SFTPC (surfactant protein C)
- ALAS2 (5'-aminolevulinate synthase 2)
- PIEZO1 (piezo type mechanosensitive ion channel component 1 (Er blood group))
- GPT2 (glutamic--pyruvic transaminase 2)
- TGM2 (transglutaminase 2)
- IGF1 (insulin like growth factor 1)
- ABCB7 (ATP binding cassette subfamily B member 7)
- IL1A (interleukin 1 alpha)
- TMPRSS6 (transmembrane serine protease 6)
- OR2T3 (olfactory receptor family 2 subfamily T member 3)
- F3 (coagulation factor III, tissue factor)
- ACO1 (aconitase 1)
- FTL (ferritin light chain)
- CD163 (CD163 molecule)
- CDAN1 (codanin 1)
- CD4 (CD4 molecule)
- UROD (uroporphyrinogen decarboxylase)
- HMOX1 (heme oxygenase 1)
- TBX4 (T-box transcription factor 4)
- CD59 (CD59 molecule (CD59 blood group))
- HPX (hemopexin)
- APP (amyloid beta precursor protein)
- CD55 (CD55 molecule (Cromer blood group))
- NDUFB11 (NADH:ubiquinone oxidoreductase subunit B11)
- BMP10 (bone morphogenetic protein 10)
- BCL11A (BCL11 transcription factor A)
- FTH1 (ferritin heavy chain 1)
- HBB (hemoglobin subunit beta)
- PIGA (phosphatidylinositol glycan anchor biosynthesis class A)
- LTF (lactotransferrin)
- CD8A (CD8 subunit alpha)
- PXDNL (peroxidasin like)
- PXDN (peroxidasin)
- BMP6 (bone morphogenetic protein 6)
- SEC23B (SEC23 homolog B, COPII component)
- NPPB (natriuretic peptide B)
- GNRH1 (gonadotropin releasing hormone 1)
- ACE (angiotensin I converting enzyme)
- GLRX5 (glutaredoxin 5)
- FXN (frataxin)
- SERPINA1 (serpin family A member 1)
- SPTA1 (spectrin alpha, erythrocytic 1)
- TGFB1 (transforming growth factor beta 1)
- IFNA1 (interferon alpha 1)
- NKX2-1 (NK2 homeobox 1)
- LRP2 (LDL receptor related protein 2)
- CKMT2 (creatine kinase, mitochondrial 2)
- BCS1L (BCS1 ubiquinol-cytochrome c reductase complex chaperone)
- CKMT1B (creatine kinase, mitochondrial 1B)
- CKB (creatine kinase B)
- CUBN (cubilin)
- CKM (creatine kinase, M-type)
- SPTB (spectrin beta, erythrocytic)
- IFNG (interferon gamma)
- DNTTIP2 (deoxynucleotidyltransferase terminal interacting protein 2)
- B2M (beta-2-microglobulin)
- GYPA (glycophorin A (MNS blood group))
- OGA (O-GlcNAcase)
- PKLR (pyruvate kinase L/R)
- EPB42 (erythrocyte membrane protein band 4.2)
- PKM (pyruvate kinase M1/2)
- MME (membrane metalloendopeptidase)
- BMPR2 (bone morphogenetic protein receptor type 2)
- GET1 (guided entry of tail-anchored proteins factor 1)
- CD1A (CD1a molecule)
- IL10 (interleukin 10)
- IFNA16 (interferon alpha 16)
- IFNA7 (interferon alpha 7)
- IFNA14 (interferon alpha 14)
- IFNA8 (interferon alpha 8)
- IFNA21 (interferon alpha 21)
- IFNA10 (interferon alpha 10)
- IFNA6 (interferon alpha 6)
- GPX6 (glutathione peroxidase 6)
- IFNA5 (interferon alpha 5)
- GPX8 (glutathione peroxidase 8 (putative))
- GPX5 (glutathione peroxidase 5)
- IFNA17 (interferon alpha 17)
- IFNA13 (interferon alpha 13)
- IFNA4 (interferon alpha 4)
- GPX7 (glutathione peroxidase 7)
- CD1E (CD1e molecule)
- HEPH (hephaestin)
- GPX2 (glutathione peroxidase 2)
- AFP (alpha fetoprotein)
- LCN2 (lipocalin 2)
- GPX3 (glutathione peroxidase 3)
- ACR (acrosin)
- CD1B (CD1b molecule)
- C3 (complement C3)
- TRH (thyrotropin releasing hormone)
- TALDO1 (transaldolase 1)
- SORD (sorbitol dehydrogenase)
- RPS19 (ribosomal protein S19)
- GHRH (growth hormone releasing hormone)
- POMC (proopiomelanocortin)
- HMOX2 (heme oxygenase 2)
- IFNA2 (interferon alpha 2)
- GCG (glucagon)
- GDF2 (growth differentiation factor 2)
- GDF15 (growth differentiation factor 15)

Gene set: Hemosiderosis
An iron metabolism disease that has_material_basis_in an accumulation of hemosiderin, an iron-storage complex, resulting in iron overload. (Human Disease Ontology, DOID_12119)
